Organism: Pseudomonas aeruginosa PAO1
Source: Gene Ontology annotations
Aspect: biological process
Evidence codes: IBA biological aspect of ancestor; IEA electronic annotation; IMP mutant phenotype

Genes annotated directly (9):
- foxA (ferrioxamine receptor FoxA): involved in, IMP PMID:16484199; IEA
- PA4514: involved in, IMP PMID:28137795; IMP (has input catecholamine) PMID:33350053; IEA
- femI (ECF sigma factor FemI): involved in, IMP PMID:18086184
- PA2033 (hypothetical protein): involved in, IBA
- pirA (outer membrane receptor FepA): involved in, IMP PMID:15899402; IMP PMID:28137795; IMP (has input catecholamine) PMID:33350053; IEA
- PA4675 (TonB-dependent receptor): involved in, IMP PMID:16549659; IEA
- PA4156 (TonB-dependent receptor): involved in, IMP PMID:21546589
- pfeA (ferric enterobactin receptor): involved in, IMP PMID:8419284; IEA
- femA (ferric-mycobactin receptor FemA): involved in, IMP PMID:18086184; IEA

Genes annotated directly: involved in, IEA (14):
fecA fiuA fptA fpvA fpvB PA0151 PA0434 PA1322 PA1365 PA2911 PA3268 PA4837 tonB tonB2

Further genes annotated to more specific terms (7):
- hasR (heme uptake outer membrane receptor HasR)
- oprC
- PA0781 (hypothetical protein)
- PA1613 (hypothetical protein)
- PA1922 (TonB-dependent receptor)
- PA2289 (hypothetical protein)
- phuR (heme/hemoglobin uptake outer membrane receptor PhuR)

GO term: siderophore transport
The directed movement of siderophores, low molecular weight Fe(III)-chelating substances, into, out of or within a cell, or between cells, by means of some agent such as a transporter or pore.
Identifier: GO:0015891
Synonyms: iron-siderophore transport; siderophore-iron transport
Parent terms: is a iron coordination entity transport
Child terms with annotated genes: enterobactin transport (2); siderophore transmembrane transport (12)
